Organism: Homo sapiens
Source: Harmonizome dataset GO Biological Process Annotations
Set type: biological process
Association: gene-biological process associations from curated gene annotations
Measurement: association by literature curation

Genes (17):
BRCA2, BRDT, CCNA1, DDX4, DMC1, DMRTC2, HSPA2, ING2, MEI1, MEIOB, RAD51C, REC8, SLC2A8, SPO11, SYCP3, TRIP13, UBR2

Gene set: male meiosis i
A cell cycle process comprising the steps by which a cell progresses through male meiosis I, the first meiotic division in the male germline. (Gene Ontology, GO_0007141)
Link: http://amigo.geneontology.org/amigo/term/GO:0007141
